# ZNF263 (zinc finger protein 263) (part 2 of 5)

Organism: Homo sapiens
Source: TFLink, small- and large-scale evidence

Targets, continued:
CTXN1, CTXN2, CTXND1, CUEDC1, CUEDC2, CUL1, CUL2, CUL3, CUL4A, CUL4B, CUL5, CUL7, CUL9, CUTA, CUTC, CUX1, CUX2, CUZD1, CWC25, CWC27, CWF19L1, CWF19L2, CWH43, CXADR, CXCL11,
CXCL12, CXCL14, CXCL16, CXCL2, CXCL3, CXCL6, CXCR2, CXCR4, CXorf38, CXorf58, CXXC1, CXXC4, CXXC5, CYB561, CYB561A3, CYB561D1, CYB561D2, CYB5A, CYB5B, CYB5D1, CYB5D2, CYB5R1, CYB5R3, CYB5R4, CYB5R5,
CYBA, CYBC1, CYBRD1, CYC1, CYCS, CYFIP1, CYFIP2, CYGB, CYP11B2, CYP17A1, CYP19A1, CYP1A1, CYP1B1, CYP20A1, CYP24A1, CYP26A1, CYP26B1, CYP27A1, CYP27B1, CYP27C1, CYP2C19, CYP2D6, CYP2E1, CYP2R1, CYP2S1,
CYP2U1, CYP2W1, CYP39A1, CYP3A5, CYP46A1, CYP4A11, CYP4A22, CYP4F12, CYP4F2, CYP4F22, CYP4F3, CYP4F8, CYP4V2, CYP4X1, CYP51A1, CYREN, CYRIA, CYRIB, CYSRT1, CYSTM1, CYTH1, CYTH2, CYTH3, CYTIP, CZIB,
D2HGDH, DAAM1, DAAM2, DAB1, DAB2, DAB2IP, DACH1, DACT1, DACT2, DACT3, DAD1, DAG1, DAGLA, DAGLB, DALRD3, DAND5, DAO, DAP, DAP3, DAPK1, DAPK2, DAPK3, DAPP1, DARS1, DARS2,
DAXX, DAZAP1, DAZL, DBF4, DBF4B, DBH, DBI, DBN1, DBNDD1, DBNDD2, DBNL, DBP, DBR1, DBT, DBX1, DBX2, DCAF1, DCAF10, DCAF11, DCAF12, DCAF12L1, DCAF13, DCAF15, DCAF16, DCAF17,
DCAF4, DCAF5, DCAF6, DCAF7, DCAF8, DCAKD, DCBLD1, DCBLD2, DCC, DCD, DCDC2, DCDC2B, DCHS2, DCK, DCLK1, DCLK2, DCLK3, DCLRE1A, DCLRE1B, DCLRE1C, DCN, DCP1A, DCP1B, DCP2, DCPH1,
DCPS, DCST2, DCSTAMP, DCTD, DCTN1, DCTN2, DCTN3, DCTN4, DCTN5, DCTN6, DCTPP1, DCUN1D1, DCUN1D2, DCUN1D3, DCUN1D4, DCUN1D5, DDA1, DDAH1, DDAH2, DDB1, DDB2, DDC, DDHD1, DDHD2, DDI2,
DDIAS, DDIT3, DDIT4, DDN, DDO, DDOST, DDR1, DDRGK1, DDX1, DDX10, DDX11, DDX17, DDX18, DDX19A, DDX19B, DDX20, DDX21, DDX23, DDX24, DDX27, DDX28, DDX31, DDX39A, DDX39B, DDX3X,
DDX4, DDX41, DDX42, DDX46, DDX47, DDX49, DDX5, DDX50, DDX51, DDX54, DDX55, DDX56, DDX59, DDX6, DDX60, DDX60L, DEAF1, DECR1, DECR2, DEDD, DEDD2, DEF6, DEF8, DEFA6, DEFB1,
DEFB115, DEFB128, DEFB136, DEGS1, DEGS2, DEK, DELE1, DEMA1, DENND10, DENND11, DENND1A, DENND1B, DENND1C, DENND2A, DENND2B, DENND2C, DENND2D, DENND3, DENND4A, DENND4B, DENND4C, DENND5A, DENND5B, DENND6A, DENND6B,
DENR, DEPDC1, DEPDC1B, DEPDC4, DEPDC5, DEPDC7, DEPP1, DEPTOR, DERA, DERL1, DERL2, DERL3, DERPC, DESI1, DESI2, DET1, DEUP1, DEXI, DFFA, DFFB, DGAT1, DGAT2, DGCR2, DGCR6, DGCR6L,
DGCR8, DGKA, DGKB, DGKD, DGKE, DGKG, DGKH, DGKQ, DGKZ, DGLUCY, DGUOK, DHCR24, DHCR7, DHDDS, DHDH, DHFR, DHFR2, DHH, DHODH, DHPS, DHRS1, DHRS11, DHRS12, DHRS13, DHRS2,
DHRS3, DHRS4, DHRS7, DHRS7B, DHRS9, DHTKD1, DHX15, DHX16, DHX29, DHX30, DHX32, DHX33, DHX35, DHX36, DHX37, DHX38, DHX40, DHX57, DHX58, DHX8, DHX9, DIABLO, DIAPH1, DIAPH3, DICER1,
DIDO1, DIMT1, DIO1, DIP2A, DIP2B, DIP2C, DIPK1A, DIPK1B, DIPK1C, DIPK2A, DIRAS1, DIRAS2, DIRAS3, DIS3, DIS3L, DIS3L2, DISC1, DISP1, DISP2, DISP3, DIXDC1, DKC1, DKFZp313A047, DKK1, DKK3,
DKKL1, DLAT, DLC1, DLD, DLEC1, DLEU1, DLG1, DLG2, DLG3, DLG4, DLG5, DLGAP1, DLGAP2, DLGAP4, DLGAP5, DLK1, DLK2, DLL1, DLL3, DLL4, DLST, DLX1, DLX2, DLX3, DLX4,
DLX5, DLX6, DMAC2, DMAC2L, DMAP1, DMBT1, DMBX1, DMC1, DMD, DMGDH, DMKN, DMPK, DMRT1, DMRT3, DMRTA1, DMRTA2, DMRTB1, DMTF1, DMTN, DMWD, DMXL1, DMXL2, DNA2, DNAAF1, DNAAF10,
DNAAF11, DNAAF19, DNAAF2, DNAAF3, DNAAF4, DNAAF5, DNAAF6, DNAAF8, DNAAF9, DNAH1, DNAH10, DNAH11, DNAH12, DNAH17, DNAH2, DNAH3, DNAH5, DNAH7, DNAH8, DNAH9, DNAI1, DNAI2, DNAI4, DNAJA1, DNAJA2,
DNAJA3, DNAJA4, DNAJB1, DNAJB11, DNAJB12, DNAJB13, DNAJB14, DNAJB2, DNAJB4, DNAJB5, DNAJB6, DNAJB8, DNAJB9, DNAJC1, DNAJC10, DNAJC11, DNAJC12, DNAJC13, DNAJC14, DNAJC16, DNAJC17, DNAJC18, DNAJC19, DNAJC2, DNAJC21,
DNAJC22, DNAJC24, DNAJC25, DNAJC25-GNG10, DNAJC27, DNAJC28, DNAJC3, DNAJC30, DNAJC4, DNAJC5, DNAJC5B, DNAJC5G, DNAJC6, DNAJC7, DNAJC8, DNAJC9, DNAL1, DNALI1, DNASE1, DNASE1L1, DNASE1L2, DNASE2, DNER, DNHD1, DNLZ,
DNM1, DNM1L, DNM2, DNM3, DNMBP, DNMT1, DNMT3A, DNMT3L, DNPEP, DNPH1, DNTTIP1, DNTTIP2, DOC2A, DOC2B, DOCK1, DOCK11, DOCK2, DOCK3, DOCK4, DOCK5, DOCK6, DOCK7, DOCK8, DOCK9, DOHH,
DOK1, DOK2, DOK3, DOK4, DOK6, DOK7, DOLK, DOLPP1, DONSON, DOP1A, DOP1B, DOT1L, DPAGT1, DPCD, DPEP1, DPEP2, DPF1, DPF2, DPF3, DPH1, DPH2, DPH3, DPH5, DPH6, DPH7,
DPM1, DPM2, DPM3, DPP3, DPP4, DPP6, DPP7, DPP8, DPP9, DPY19L1, DPY19L3, DPY19L4, DPY30, DPYS, DPYSL2, DPYSL3, DPYSL4, DPYSL5, DR1, DRAM1, DRAM2, DRAP1, DRAXIN, DRC10, DRC12,
DRC3, DRC4, DRC5, DRC7, DRC8, DRC9, DRD1, DRD2, DRD3, DRG1, DRG2, DRGX, DROSHA, DSC1, DSC2, DSC3, DSCAM, DSCAML1, DSCC1, DSCR4, DSCR8, DSE, DSEL, DSG1, DSG2,
DSN1, DSP, DSPP, DST, DSTN, DSTYK, DTD1, DTHD1, DTL, DTNA, DTNB, DTNBP1, DTWD1, DTWD2, DTX1, DTX2, DTX3, DTX3L, DTX4, DTYMK, DUOX1, DUOX2, DUOXA1, DUOXA2, DUS1L,
DUS2, DUS3L, DUS4L, DUSP1, DUSP10, DUSP11, DUSP12, DUSP13B, DUSP14, DUSP15, DUSP16, DUSP18, DUSP19, DUSP2, DUSP22, DUSP23, DUSP26, DUSP28, DUSP29, DUSP3, DUSP4, DUSP5, DUSP6, DUSP7, DUSP8,
DUSP9, DUT, DVL1, DVL2, DVL3, DXO, DYDC1, DYDC2, DYM, DYNC1H1, DYNC1I1, DYNC1I2, DYNC1LI1, DYNC2H1, DYNC2I1, DYNC2I2, DYNLL1, DYNLL2, DYNLRB1, DYNLRB2, DYNLT1, DYNLT2, DYNLT2B, DYNLT3, DYNLT4,
DYRK1A, DYRK1B, DYRK2, DYRK3, DYRK4, DYSF, DZANK1, DZIP1, DZIP1L, DZIP3, E2F1, E2F3, E2F4, E2F5, E2F6, E2F7, E2F8, E4F1, EAF1, EAF2, EAPP, EARS2, EBAG9, EBF1, EBF2,
EBF3, EBF4, EBI3, EBNA1BP2, EBP, EBPL, ECD, ECE1, ECE2, ECEL1, ECH1, ECHDC1, ECHDC2, ECHDC3, ECHS1, ECI1, ECI2, ECM1, ECM2, ECPAS, ECRG4, ECSCR, ECSIT, ECT2, EDA,
EDA2R, EDAR, EDARADD, EDC3, EDC4, EDDM3A, EDEM1, EDEM2, EDEM3, EDF1, EDIL3, EDN1, EDN2, EDNRA, EDNRB, EDRF1, EEA1, EED, EEF1A1, EEF1A2, EEF1AKMT1, EEF1AKMT2, EEF1AKMT3, EEF1AKMT4, EEF1AKMT4-ECE2,
EEF1B2, EEF1D, EEF1E1, EEF1E1-BLOC1S5, EEF1G, EEF2, EEF2K, EEF2KMT, EEFSEC, EEIG1, EEIG2, EEPD1, EFCAB10, EFCAB11, EFCAB12, EFCAB13, EFCAB14, EFCAB5, EFCAB6, EFCAB7, EFCC1, EFEMP1, EFEMP2, EFHB, EFHC1,
EFHD1, EFHD2, EFL1, EFNA1, EFNA2, EFNA3, EFNA4, EFNA5, EFNB1, EFNB2, EFNB3, EFR3A, EFR3B, EFTUD2, EGF, EGFL7, EGFL8, EGFLAM, EGFR, EGLN1, EGLN2, EGLN3, EGR1, EGR2, EGR3,
EGR4, EHBP1, EHBP1L1, EHD1, EHD2, EHD3, EHD4, EHHADH, EHMT1, EHMT2, EI24, EID1, EID2B, EIF1, EIF1AD, EIF1AX, EIF1B, EIF2A, EIF2AK1, EIF2AK3, EIF2AK4, EIF2B1, EIF2B2, EIF2B3, EIF2B4,
EIF2B5, EIF2D, EIF2S1, EIF2S2, EIF2S3, EIF3A, EIF3B, EIF3D, EIF3E, EIF3F, EIF3G, EIF3H, EIF3I, EIF3J, EIF3K, EIF3L, EIF3M, EIF4A1, EIF4A2, EIF4A3, EIF4B, EIF4E, EIF4E1B, EIF4E2, EIF4E3,
EIF4EBP1, EIF4EBP2, EIF4EBP3, EIF4ENIF1, EIF4G2, EIF4G3, EIF4H, EIF5, EIF5A, EIF5A2, EIF5AL1, EIF5B, EIF6, EIPR1, ELAC1, ELAC2, ELANE, ELAPOR1, ELAPOR2, ELAVL1, ELAVL2, ELAVL3, ELAVL4, ELF1, ELF2,
ELF3, ELF4, ELFN1, ELFN2, ELK1, ELK3, ELK4, ELL, ELL2, ELL3, ELMO1, ELMO2, ELMO3, ELMOD1, ELMOD3, ELN, ELOA, ELOB, ELOC, ELOF1, ELOVL1, ELOVL2, ELOVL3, ELOVL4, ELOVL6,
ELOVL7, ELP1, ELP2, ELP3, ELP4, ELP5, ELP6, ELSPBP1, EMC1, EMC10, EMC2, EMC3, EMC4, EMC6, EMC7, EMC8, EMC9, EMD, EME1, EME2, EMG1, EMID1, EMILIN1, EMILIN2, EMILIN3,
EML2, EML3, EML5, EML6, EMP1, EMP2, EMP3, EMSY, EMX1, EMX2, EN1, EN2, ENAH, ENC1, ENDOD1, ENDOG, ENDOV, ENG, ENGASE, ENHO, ENKD1, ENKUR, ENO1, ENO2, ENO3,
ENO4, ENOPH1, ENOSF1, ENOX1, ENOX2, ENPEP, ENPP2, ENPP3, ENPP4, ENPP5, ENPP7, ENSA, ENTPD2, ENTPD3, ENTPD4, ENTPD5, ENTPD6, ENTPD7, ENTPD8, ENTR1, ENTREP1, ENTREP2, ENTREP3, ENY2, EOGT,
EOLA1, EOLA2, EOMES, EP300, EP400, EP400P1, EPAS1, EPB41, EPB41L1, EPB41L2, EPB41L3, EPB41L4A, EPB41L4B, EPB41L5, EPC1, EPC2, EPCAM, EPCIP, EPG5, EPHA1, EPHA10, EPHA2, EPHA3, EPHA4, EPHA5,
EPHA6, EPHA7, EPHA8, EPHB1, EPHB2, EPHB3, EPHB4, EPHB6, EPHX1, EPHX2, EPHX3, EPHX4, EPM2A, EPM2AIP1, EPN1, EPN3, EPO, EPOP, EPOR, EPPK1, EPRS1, EPS15, EPS15L1, EPS8, EPS8L1,
EPS8L2, EPS8L3, EPX, ERAL1, ERAP1, ERAP2, ERBB2, ERBB3, ERBB4, ERBIN, ERC1, ERC2, ERCC1, ERCC2, ERCC3, ERCC4, ERCC6, ERCC6L, ERCC6L2, ERCC8, EREG, ERF, ERFL, ERG, ERG28,
ERGIC1, ERGIC2, ERGIC3, ERI1, ERI2, ERI3, ERICH1, ERICH3, ERICH5, ERICH6, ERICH6B, ERLEC1, ERLIN1, ERLIN2, ERLN, ERMAP, ERMARD, ERMN, ERMP1, ERN1, ERN2, ERO1B, ERP27, ERP29, ERP44,
ERRFI1, ERV3-1, ERVFRD-1, ERVK3-1, ERVMER34-1, ESAM, ESCO1, ESCO2, ESD, ESF1, ESM1, ESPL1, ESPN, ESPNL, ESR1, ESR2, ESRP1, ESRRA, ESRRB, ESS2, ESYT1, ESYT2, ESYT3, ETAA1, ETF1,
ETFA, ETFB, ETFBKMT, ETFDH, ETHE1, ETNK1, ETNPPL, ETS1, ETS2, ETV2, ETV3, ETV4, ETV5, ETV6, EVA1B, EVA1C, EVC, EVC2, EVI5, EVI5L, EVPL, EVX1, EVX2, EWSR1, EXD1,
EXD2, EXD3, EXO1, EXO5, EXOC1, EXOC1L, EXOC2, EXOC3, EXOC3L1, EXOC3L2, EXOC3L4, EXOC4, EXOC5, EXOC6, EXOC6B, EXOC7, EXOC8, EXOG, EXOSC1, EXOSC10, EXOSC2, EXOSC3, EXOSC4, EXOSC5, EXOSC6,
EXOSC7, EXOSC8, EXOSC9, EXPH5, EXT1, EXT2, EXTL1, EXTL2, EXTL3, EYA1, EYA2, EYA3, EYA4, EZH1, EZH2, EZHIP, EZR, F11, F11R, F12, F13A1, F2, F2R, F2RL1, F2RL3,
F3, F5, F7, F8, FA2H, FAABTP, FAAH, FAAP100, FAAP20, FAAP24, FABP3, FABP5, FABP6, FADD, FADS1, FADS2, FADS3, FAF1, FAF2, FAHD1, FAHD2A, FAIM, FAIM2, FAM107A, FAM107B,
FAM110A, FAM110B, FAM110C, FAM111A, FAM111B, FAM114A2, FAM117A, FAM117B, FAM120A, FAM120A2P, FAM120AOS, FAM120B, FAM120C, FAM124A, FAM131A, FAM131B, FAM131C, FAM133A, FAM133B, FAM135A, FAM13A, FAM13C, FAM149A, FAM149B1, FAM151B,
FAM156A, FAM161A, FAM161B, FAM162A, FAM162B, FAM163A, FAM163B, FAM167A, FAM167B, FAM168A, FAM168B, FAM169A, FAM170B, FAM171A1, FAM171B, FAM174A, FAM174B, FAM174C, FAM177A1, FAM177B, FAM178B, FAM180A, FAM180B, FAM181A, FAM181B,
FAM182B, FAM184A, FAM185A, FAM186B, FAM187A, FAM193A, FAM193B, FAM194C, FAM199X, FAM204A, FAM20A, FAM20C, FAM216A, FAM217B, FAM218A, FAM219A, FAM219B, FAM220A, FAM222A, FAM222B, FAM227A, FAM227B, FAM228A, FAM228B, FAM229A,
FAM229B, FAM234A, FAM234B, FAM237A, FAM237B, FAM240B, FAM241B, FAM24B, FAM32A, FAM3A, FAM3B, FAM3C, FAM43A, FAM43B, FAM47E, FAM50A, FAM50B, FAM53A, FAM53B, FAM53C, FAM76A, FAM76B, FAM78A, FAM78B, FAM81A,
FAM89A, FAM89B, FAM8A1, FAN1, FANCA, FANCB, FANCC, FANCD2, FANCD2OS, FANCE, FANCG, FANCI, FANCL, FANCM, FANK1, FAP, FAR1, FAR2, FARP1, FARP2, FARS2, FARSB, FAS, FASN, FASTK,
FASTKD1, FASTKD2, FASTKD3, FASTKD4, FASTKD5, FAT1, FAT3, FAT4, FATE1, FAU, FAXC, FAXDC2, FBF1, FBH1, FBL, FBLIM1, FBLL1, FBLN2, FBLN5, FBLN7, FBN1, FBN3, FBRS, FBRSL1, FBXL12,
FBXL13, FBXL14, FBXL15, FBXL16, FBXL17, FBXL18, FBXL19, FBXL2, FBXL20, FBXL22, FBXL3, FBXL5, FBXL6, FBXL7, FBXL8, FBXL9P, FBXO10, FBXO11, FBXO15, FBXO16, FBXO17, FBXO2, FBXO21, FBXO22, FBXO24,
FBXO27, FBXO28, FBXO3, FBXO30, FBXO31, FBXO32, FBXO33, FBXO34, FBXO36, FBXO38, FBXO4, FBXO41, FBXO42, FBXO44, FBXO45, FBXO46, FBXO47, FBXO48, FBXO5, FBXO6, FBXO7, FBXO8, FBXO9, FBXW11, FBXW2,
FBXW4, FBXW5, FBXW7, FBXW8, FBXW9, FCER1G, FCER2, FCF1, FCGR2A, FCGR2B, FCGRT, FCHO1, FCHO2, FCHSD1, FCHSD2, FCMR, FCN1, FCN3, FCRL3, FCRL5, FCRL6, FCRLB, FCSK, FDFT1, FDPS,
FDX2, FDXR, FECH, FEM1A, FEM1B, FEM1C, FEN1, FER, FER1L5, FER1L6, FERMT1, FERMT2, FERMT3, FES, FEV, FEZ1, FEZ2, FEZF1, FFAR1, FFAR4, FGD1, FGD2, FGD3, FGD4, FGD5,
FGD6, FGF1, FGF11, FGF12, FGF13, FGF14, FGF16, FGF17, FGF18, FGF19, FGF20, FGF21, FGF22, FGF23, FGF5, FGF8, FGF9, FGFBP3, FGFR1, FGFR1OP2, FGFR2, FGFR3, FGFR4, FGFRL1, FGGY,
FGL1, FGL2, FGR, FH, FHAD1, FHDC1, FHIP1A, FHIP1B, FHIP2A, FHIP2B, FHL1, FHL2, FHL3, FHL5, FHOD1, FHOD3, FIBCD1, FIBIN, FIBP, FICD, FIG4, FIGN, FIGNL1, FIGNL2, FILIP1L,
FIMP1, FIP1L1, FIRRM, FIS1, FITM2, FIZ1, FJX1, FKBP10, FKBP11, FKBP14, FKBP15, FKBP1A, FKBP1B, FKBP2, FKBP3, FKBP4, FKBP5, FKBP7, FKBP8, FKBP9, FKRP, FKTN, FLAD1, FLG, FLII,
FLNA, FLNB, FLNC, FLOT1, FLOT2, FLRT1, FLRT2, FLRT3, FLT1, FLT3, FLT3LG, FLT4, FLVCR1, FLVCR2, FLYWCH1, FLYWCH2, FMC1, FMN1, FMN2, FMNL1, FMNL2, FMNL3, FMO2, FMO5, FMR1,
FN3K, FN3KRP, FNBP1, FNBP1L, FNBP4, FNDC1, FNDC10, FNDC11, FNDC3A, FNDC3B, FNDC4, FNDC5, FNDC7, FNDC8, FNIP1, FNIP2, FNTA, FNTB, FOLR2, FOS, FOSB, FOSL1, FOSL2, FOXA1, FOXA2,
FOXA3, FOXB1, FOXB2, FOXC1, FOXC2, FOXD1, FOXD2, FOXD3, FOXE3, FOXF1, FOXF2, FOXG1, FOXH1, FOXJ1, FOXJ2, FOXJ3, FOXK2, FOXL1, FOXL2NB, FOXM1, FOXN2, FOXN3, FOXN4, FOXO1, FOXO3,
FOXO4, FOXO6, FOXP1, FOXP2, FOXP3, FOXP4, FOXQ1, FOXRED1, FOXRED2, FOXS1, FPGS, FPGT, FPR1, FRA10AC1, FRAS1, FRAT1, FRAT2, FREM1, FREM2, FRG1, FRG2C, FRMD1, FRMD3, FRMD4A, FRMD4B,
FRMD5, FRMD7, FRMD8, FRMPD1, FRMPD4, FRRS1, FRS2, FRS3, FRY, FRYL, FRZB, FSAF1, FSCN1, FSCN2, FSCN3, FSD1, FSD1L, FSIP1, FSIP2, FST, FSTL1, FSTL3, FSTL4, FSTL5, FTCD,
FTCDNL1, FTH1, FTL, FTMT, FTO, FTSJ1, FTSJ3, FUBP1, FUBP3, FUCA1, FUCA2, FUNDC1, FUNDC2, FUOM, FURIN, FUS, FUT1, FUT3, FUT4, FUT6, FUT7, FUT8, FUZ, FXN, FXR2,
FXYD2, FXYD3, FXYD5, FXYD6, FXYD7, FYB1, FYB2, FYCO1, FYN, FYRD1, FYTTD1, FZD1, FZD10, FZD2, FZD3, FZD4, FZD5, FZD6, FZD7, FZD8, FZD9, FZR1, G0S2, G2E3, G3BP1,
G3BP2, G6PC3, G6PD, GAA, GAB1, GAB2, GAB3, GABARAP, GABARAPL1, GABARAPL2, GABBR1, GABBR2, GABPA, GABPB1, GABPB2, GABRA4, GABRB3, GABRD, GABRE, GABRG3, GABRP, GABRQ, GAD1, GAD2, GADD45A,
GADD45B, GADD45G, GADD45GIP1, GADL1, GAK, GAL, GAL3ST2, GAL3ST3, GAL3ST4, GALC, GALE, GALK1, GALK2, GALM, GALNS, GALNT1, GALNT10, GALNT11, GALNT12, GALNT13, GALNT14, GALNT15, GALNT16, GALNT18, GALNT2,
GALNT3, GALNT4, GALNT6, GALNT7, GALNT8, GALNT9, GALNTL5, GALNTL6, GALP, GALR1, GALR2, GALR3, GALT, GAMT, GAN, GANAB, GANC, GAP43, GAPDH, GAPVD1, GAR1, GAREM1, GAREM2, GARIN1A, GARIN4,
GARIN5A, GARIN5B, GARNL3, GARRE1, GARS1, GART, GAS1, GAS2, GAS2L1, GAS2L3, GAS6, GAS7, GASK1A, GASK1B, GATA1, GATA2, GATA3, GATA4, GATA5, GATA6, GATAD1, GATAD2A, GATAD2B, GATB, GATC,
GATD1, GATD3, GATM, GBA1, GBA2, GBE1, GBF1, GBGT1, GBX1, GBX2, GCA, GCAT, GCC1, GCC2, GCDH, GCFC2, GCGR, GCH1, GCHFR, GCK, GCKR, GCLC, GCLM, GCN1, GCNA,
GCNT1, GCNT2, GCSAM, GCSAML, GCSH, GDAP1, GDAP1L1, GDAP2, GDE1, GDF11, GDF15, GDF2, GDF5, GDF6, GDF9, GDI1, GDNF, GDPD1, GDPD2, GDPD3, GDPD5, GDPGP1, GEM, GEMIN2, GEMIN5,
GEMIN6, GEMIN7, GEMIN8, GEN1, GET1, GET4, GFAP, GFER, GFI1, GFI1B, GFM1, GFM2, GFOD1, GFOD2, GFPT1, GFPT2, GFRA1, GFRA2, GFRA3, GFUS, GFY, GGA1, GGA2, GGA3, GGCT,
GGCX, GGH, GGN, GGNBP2, GGPS1, GGT1, GGT7, GGTLC2, GH1, GHDC, GHR, GHRHR, GHRL, GHSR, GID4, GID8, GIGYF1, GIGYF2, GIMAP1, GIMAP5, GIMAP8, GIN1, GINM1, GINS1, GINS2,
GINS3, GINS4, GIP, GIPC1, GIPC2, GIPR, GIT1, GIT2, GJA1, GJA3, GJA4, GJA5, GJA8, GJC1, GJC2, GJC3, GJD3, GK5, GKAP1, GLA, GLB1, GLB1L, GLB1L3, GLCCI1, GLCE,
GLDC, GLDN, GLG1, GLI1, GLI2, GLI3, GLI4, GLIPR1L1, GLIPR1L2, GLIPR2, GLIS1, GLIS2, GLMN, GLMP, GLO1, GLOD4, GLOD5, GLRA1, GLRA2, GLRB, GLRX, GLRX2, GLRX3, GLRX5, GLS,
GLS2, GLT8D1, GLT8D2, GLTP, GLTPD2, GLUD1, GLUD2, GLUL, GLYATL1, GLYATL2, GLYR1, GMCL1, GMDS, GMEB1, GMEB2, GMFG, GMIP, GMNC, GMNN, GMPPA, GMPPB, GMPR, GMPR2, GMPS, GNA11,
GNA12, GNA13, GNA15, GNAI2, GNAI3, GNAL, GNAO1, GNAQ, GNAS, GNAT1, GNAT2, GNAZ, GNB1, GNB1L, GNB2, GNB3, GNB4, GNB5, GNE, GNG10, GNG12, GNG13, GNG3, GNG4, GNG5,
GNG7, GNG8, GNL1, GNL2, GNL3, GNL3L, GNLY, GNPAT, GNPDA1, GNPDA2, GNPNAT1, GNPTAB, GNPTG, GNRH2, GNS, GOLGA1, GOLGA2, GOLGA3, GOLGA4, GOLGA5, GOLGA7, GOLGA8A, GOLGA8B, GOLGB1, GOLIM4,
GOLM2, GOLPH3, GOLPH3L, GOLT1A, GOLT1B, GON4L, GON7, GOPC, GORAB, GORASP1, GORASP2, GOSR1, GOSR2, GOT1, GOT1L1, GOT2, GP1BA, GP1BB, GP5, GP6, GP9, GPA33, GPAA1, GPAM, GPANK1,
GPAT3, GPAT4, GPATCH1, GPATCH11, GPATCH2L, GPATCH3, GPATCH4, GPATCH8, GPBP1, GPBP1L1, GPC1, GPC2, GPC3, GPC4, GPC5, GPC6, GPCPD1, GPD1, GPD1L, GPD2, GPER1, GPHA2, GPHN, GPHRA, GPHRB,
GPI, GPIHBP1, GPLD1, GPM6B, GPN1, GPN2, GPN3, GPNMB, GPR101, GPR107, GPR108, GPR132, GPR137, GPR137C, GPR139, GPR143, GPR146, GPR148, GPR149, GPR152, GPR153, GPR155, GPR157, GPR158, GPR15LG,
GPR160, GPR161, GPR162, GPR17, GPR173, GPR176, GPR18, GPR180, GPR19, GPR20, GPR21, GPR27, GPR3, GPR35, GPR37, GPR37L1, GPR39, GPR42, GPR6, GPR61, GPR62, GPR63, GPR68, GPR78, GPR83,
GPR85, GPRASP3, GPRC5A, GPRC5B, GPRIN1, GPRIN2, GPS1, GPSM1, GPSM2, GPSM3, GPT, GPT2, GPX1, GPX2, GPX3, GPX4, GPX5, GPX6, GPX7, GPX8, GRAMD1A, GRAMD1B, GRAMD1C, GRAMD2A, GRAMD2B,
GRAMD4, GRAP2, GRB10, GRB14, GRB2, GRB7, GREB1, GREB1L, GREM1, GREM2, GRHL3, GRHPR, GRIA1, GRIA2, GRIA3, GRID1, GRID2, GRID2IP, GRIFIN, GRIK1, GRIK3, GRIK4, GRIK5, GRIN1, GRIN2A,
GRIN2B, GRIN2D, GRIN3A, GRIN3B, GRINA, GRIP1, GRIP2, GRIPAP1, GRK2, GRK3, GRK4, GRK5, GRK6, GRM1, GRM2, GRM3, GRM4, GRM5, GRM6, GRM7, GRM8, GRN, GRP, GRPEL1, GRPEL2,
GRSF1, GRTP1, GRWD1, GRXCR2, GSAP, GSC, GSC2, GSDMA, GSDMB, GSDMC, GSDMD, GSDME, GSE1, GSG1, GSK3A, GSK3B, GSKIP, GSN, GSPT1, GSPT2, GSR, GSTA4, GSTCD, GSTM3, GSTO1,
GSTO2, GSTP1, GSTT4, GSTZ1, GSX1, GSX2, GTF2A1, GTF2A1L, GTF2A2, GTF2B, GTF2E1, GTF2E2, GTF2F1, GTF2F2, GTF2H1, GTF2H2C, GTF2H3, GTF2H4, GTF2H5, GTF2I, GTF2IRD1, GTF3A, GTF3C1, GTF3C2, GTF3C3,
GTF3C4, GTF3C5, GTF3C6, GTPBP1, GTPBP10, GTPBP2, GTPBP3, GTPBP4, GTPBP6, GTPBP8, GTSE1, GTSF1, GUCA1A, GUCA2A, GUCD1, GUCY1A1, GUCY1A2, GUCY1B1, GUCY2D, GUF1, GUK1, GULP1, GUSB, GVQW1, GVQW3,
GXYLT1, GXYLT2, GYG1, GYS1, GZF1, GZMM, H1-0, H1-1, H1-10, H1-2, H1-4, H1-6, H1-8, H2AC1, H2AC11, H2AC12, H2AC14, H2AC20, H2AC21, H2AC25, H2AC4, H2AC6, H2AC7, H2AJ, H2AP,
H2AX, H2AZ1, H2AZ2, H2BC1, H2BC11, H2BC12, H2BC13, H2BC15, H2BC17, H2BC21, H2BC26, H2BC3, H2BC4, H2BC5, H2BC9, H2BK1, H3-3A, H3-5, H3C1, H4C1, H6PD, HAAO, HABP4, HACD1, HACD2,
HACD3, HACE1, HACL1, HACL2, HADH, HADHA, HADHB, HAGH, HAGHL, HAMP, HAND1, HAND2, HAP1, HAPLN1, HAPLN2, HAPLN3, HAPLN4, HAPSTR1, HARBI1, HARS1, HARS2, HAS1, HAS2, HAS3, HASPIN,
HAT1, HAUS1, HAUS2, HAUS3, HAUS4, HAUS5, HAUS6, HAUS7, HAUS8, HAVCR1, HAVCR2, HAX1, HBA1, HBEGF, HBM, HBP1, HBS1L, HCAR1, HCCS, HCFC1, HCFC1R1, HCFC2, HCLS1, HCN2, HCN3,
HCRT, HCST, HDAC1, HDAC10, HDAC11, HDAC2, HDAC3, HDAC4, HDAC5, HDAC6, HDAC7, HDAC8, HDAC9, HDC, HDDC2, HDDC3, HDGF, HDGFL2, HDGFL3, HDHD2, HDHD3, HDIP1, HDLBP, HDX, HEATR1,
HEATR3, HEATR5A, HEATR5B, HEATR6, HEBP1, HEBP2, HECA, HECTD1, HECTD2, HECTD3, HECTD4, HECW1, HECW2, HELB, HELLS, HELQ, HELZ, HELZ2, HEMK1, HEMK2, HEPACAM2, HEPHL1, HERC1, HERC3, HERC4,
HERC5, HERC6, HERPUD1, HERPUD2, HES1, HES2, HES3, HES4, HES5, HES6, HES7, HESX1, HEXA, HEXB, HEXD, HEXIM1, HEXIM2, HEY1, HEY2, HEYL, HFE, HFM1, HGF, HGFAC, HGH1,
HGS, HGSNAT, HHAT, HHATL, HHEX, HHIP, HHIPL1, HHIPL2, HHLA1, HIBADH, HIBCH, HIC1, HIC2, HID1, HIF1A, HIF1AN, HIGD1A, HIGD1B, HIGD2A, HIGD2B, HIKESHI, HILPDA, HINFP, HINT1, HINT3,
HIP1, HIP1R, HIPK1, HIPK2, HIPK4, HIRA, HIRIP3, HIVEP1, HIVEP2, HIVEP3, HJURP, HJV, HK1, HK2, HK3, HKDC1, HLA-B, HLA-C, HLA-DMA, HLA-DMB, HLA-DOA, HLA-DPA1, HLA-DPB1, HLA-F, HLCS,
HLF, HLTF, HLX, HM13, HMBOX1, HMBS, HMCES, HMCN1, HMCN2, HMG20A, HMG20B, HMGA1, HMGA2, HMGB1, HMGB2, HMGCL, HMGCLL1, HMGCR, HMGCS1, HMGCS2, HMGN1, HMGN2, HMGN3, HMGN4, HMGN5,
HMGXB3, HMGXB4, HMHB1, HMMR, HMOX2, HMSD, HMX1, HMX2, HMX3, HNF1B, HNF4A, HNRNPA0, HNRNPA1, HNRNPA2B1, HNRNPA3, HNRNPAB, HNRNPC, HNRNPD, HNRNPDL, HNRNPF, HNRNPH1, HNRNPH2, HNRNPH3, HNRNPK, HNRNPL,
HNRNPLL, HNRNPM, HNRNPR, HNRNPU, HNRNPUL1, HNRNPUL2, HNRNPUL2-BSCL2, HOGA1, HOMER1, HOMER2, HOMER3, HOMEZ, HOOK1, HOOK2, HOOK3, HORMAD1, HORMAD2, HOXA1, HOXA10, HOXA11, HOXA13, HOXA2, HOXA3, HOXA4, HOXA5,
HOXA6, HOXA7, HOXA9, HOXB13, HOXB2, HOXB3, HOXB4, HOXB5, HOXB6, HOXB7, HOXB8, HOXB9, HOXC10, HOXC13, HOXC4, HOXC5, HOXC6, HOXC9, HOXD1, HOXD10, HOXD11, HOXD12, HOXD13, HOXD3, HOXD8,
HP1BP3, HPCA, HPCAL1, HPCAL4, HPF1, HPGD, HPN, HPRT1, HPS1, HPS3, HPS4, HPS5, HPS6, HPSE, HPSE2, HPX, HRAS, HRC, HRCT1, HRH2, HRH3, HRK, HROB, HS1BP3, HS2ST1,
HS3ST1, HS3ST2, HS3ST3A1, HS3ST3B1, HS3ST5, HS3ST6, HS6ST1, HS6ST3, HSBP1L1, HSCB, HSD11B1, HSD11B1L, HSD11B2, HSD17B10, HSD17B11, HSD17B12, HSD17B14, HSD17B2, HSD17B3, HSD17B4, HSD17B6, HSD17B8, HSD3B7, HSDL1, HSDL2,
HSF1, HSF2BP, HSF4, HSFX3, HSP90AA1, HSP90AB1, HSP90B1, HSPA12A, HSPA12B, HSPA13, HSPA14, HSPA1A, HSPA1B, HSPA1L, HSPA4, HSPA4L, HSPA5, HSPA6, HSPA8, HSPA9, HSPB1, HSPB2, HSPB6, HSPB8, HSPB9,
HSPBAP1, HSPBP1, HSPD1, HSPE1, HSPE1-MOB4, HSPG2, HTATIP2, HTATSF1, HTD2, HTR1A, HTR1B, HTR1D, HTR1E, HTR2B, HTR3A, HTR3C, HTR5A, HTR6, HTR7, HTRA2, HTRA3, HTT, HUNK, HUS1, HUWE1,
HVCN1, HYAL2, HYAL3, HYCC1, HYCC2, HYDIN, HYI, HYKK, HYLS1, HYOU1, IAH1, IAPP, IARS1, IBA57, ICA1, ICA1L, ICAM1, ICAM2, ICAM3, ICAM4, ICAM5, ICE1, ICE2, ICMT, ICOSLG,
ID1, ID2, ID3, ID4, IDE, IDH1, IDH2, IDH3A, IDH3B, IDH3G, IDI1, IDNK, IDS, IDUA, IER2, IER3, IER3IP1, IER5, IER5L, IFFO1, IFFO2, IFI16, IFI27L1, IFI27L2, IFI30,
IFI35, IFI44L, IFI6, IFIH1, IFIT1, IFIT2, IFIT3, IFIT5, IFITM1, IFITM2, IFITM3, IFITM5, IFNA6, IFNAR1, IFNAR2, IFNGR1, IFNGR2, IFRD1, IFRD2, IFT122, IFT140, IFT172, IFT20, IFT22, IFT25,
IFT27, IFT38, IFT46, IFT52, IFT54, IFT56, IFT57, IFT70A, IFT70B, IFT74, IFT80, IFT88, IFTAP, IGBP1, IGDCC3, IGDCC4, IGF1R, IGF2, IGF2BP1, IGF2BP2, IGF2BP3, IGF2R, IGFBP2, IGFBP3, IGFBP5,
IGFBP6, IGFBP7, IGFBPL1, IGFL1, IGFL2, IGFLR1, IGFN1, IGHD, IGHE, IGHMBP2, IGHV1-45, IGHV2-5, IGHV3-72, IGKV6D-41, IGLC1, IGLC2, IGLC3, IGLC7, IGLJ1, IGLJ2, IGLJ3, IGLJ4, IGLJ5, IGLJ6, IGLJ7,
IGLL1, IGLL5, IGLV1-36, IGLV1-40, IGLV1-44, IGLV1-47, IGLV1-51, IGLV10-54, IGLV11-55, IGLV2-11, IGLV2-14, IGLV2-18, IGLV2-23, IGLV2-33, IGLV2-8, IGLV3-1, IGLV3-10, IGLV3-12, IGLV3-16, IGLV3-19, IGLV3-21, IGLV3-22, IGLV3-25, IGLV3-27, IGLV3-32,
IGLV3-9, IGLV4-3, IGLV4-60, IGLV4-69, IGLV5-37, IGLV5-45, IGLV5-48, IGLV6-57, IGLV7-43, IGLV7-46, IGLV8-61, IGLV9-49, IGSF10, IGSF11, IGSF21, IGSF22, IGSF3, IGSF5, IGSF9, IGSF9B, IHH, IK, IKBIP, IKBKE, IKBKG,
IKZF1, IKZF2, IKZF3, IKZF4, IKZF5, IL10, IL10RA, IL11, IL11RA, IL12A, IL12B, IL12RB1, IL13RA1, IL15, IL15RA, IL16, IL17B, IL17D, IL17RA, IL17RB, IL17RC, IL17RD, IL17RE, IL17REL, IL18,
IL18BP, IL18R1, IL18RAP, IL19, IL1R1, IL1R2, IL1RAP, IL1RAPL2, IL1RN, IL20, IL20RA, IL20RB, IL21R, IL22RA2, IL23A, IL27RA, IL2RA, IL2RB, IL2RG, IL32, IL33, IL36R, IL38, IL40, IL4I1,
IL5, IL5RA, IL6, IL6R, IL6ST, IL7, IL7R, ILDR1, ILDR2, ILF2, ILF3, ILK, ILRUN, IMMP1L, IMMP2L, IMMT, IMP3, IMP4, IMPA1, IMPA2, IMPACT, IMPDH1, IMPDH2, IMPG1, INA,
INAFM1, INAFM2, INAVA, INCA1, INCENP, INF2, ING1, ING2, ING3, ING4, ING5, INHA, INHBA, INHBB, INHBC, INHBE, INKA1, INKA2, INMT, INMT-MINDY4, INO80, INO80B, INO80B-WBP1, INO80C, INO80D,
INO80E, INPP1, INPP4A, INPP4B, INPP5A, INPP5B, INPP5E, INPP5F, INPP5J, INPP5K, INPPL1, INSC, INSIG1, INSIG2, INSL6, INSM2, INSR, INSRR, INSYN1, INSYN2A, INSYN2B, INTS1, INTS10, INTS11, INTS12,
INTS13, INTS14, INTS15, INTS2, INTS3, INTS4, INTS5, INTS6, INTS6L, INTS7, INTS8, INTS9, INTU, INVS, IP6K1, IP6K2, IP6K3, IPCEF1, IPMK, IPO11, IPO13, IPO4, IPO5, IPO7, IPO8,
IPO9, IPPK, IQANK1, IQCB1, IQCC, IQCE, IQCH, IQCN, IQGAP2, IQGAP3, IQSEC1, IQSEC2, IQSEC3, IQUB, IRAK1, IRAK1BP1, IRAK2, IRAK4, IREB2, IRF1, IRF2, IRF2BP1, IRF2BP2, IRF2BPL, IRF3
